rRNA (uridine-2'-O-ribose)-methyltransferase activity
Drosophila melanogaster, Gene Ontology annotations

Catalysis of the reaction: a uridine in rRNA + S-adenosyl-L-methionine = a 2'-O-methyluridine in rRNA + S-adenosyl-L-homocysteine + H+.

Identifier: GO:0008650
Synonyms: rRNA (uridine-2'-O-)-methyltransferase activity
Parent terms: is a rRNA (uridine) methyltransferase activity; is a RNA 2'-O-methyltransferase activity
Aspect: molecular function
Evidence codes: IBA biological aspect of ancestor; IEA electronic annotation; ISS sequence or structural similarity

Genes annotated directly (3):
- CG14100 (uncharacterized protein): enables, ISS; IEA
- CG8939 (uncharacterized protein): enables, IBA
- Mrm2 (Mitochondrial rRNA methyltransferase 2): enables, ISS; IBA; IEA; ISS PMID:35177605
